ethanolamine-phosphate cytidylyltransferase activity
Caenorhabditis elegans, Gene Ontology annotations

Catalysis of the reaction: CTP + ethanolamine phosphate = diphosphate + CDP-ethanolamine.

Identifier: GO:0004306
Synonyms: CTP:ethanolamine-phosphate cytidylyltransferase activity; phosphoethanolamine cytidylyltransferase activity
Parent terms: is a cytidylyltransferase activity
Aspect: molecular function
Evidence codes: IBA biological aspect of ancestor; IEA electronic annotation

Genes annotated directly (2):
- pcyt-2.1 (IstB_IS21 domain-containing protein;ethanolamine-phosphate cytidylyltransferase;uncharacterized protein): enables, IEA; IBA
- pcyt-2.2 (ethanolamine-phosphate cytidylyltransferase): enables, IEA; IBA
